Organism: Homo sapiens
Source: Enrichr library PheWeb 2019
Set type: genes mapped to variants associated with a trait
Resource: http://pheweb.sph.umich.edu/

Genes (20):
- SPATA32 (spermatogenesis associated 32)
- PAX5 (paired box 5)
- CADPS2 (calcium dependent secretion activator 2)
- GORAB (golgin, RAB6 interacting)
- ZC3H3 (zinc finger CCCH-type containing 3)
- SLIT3 (slit guidance ligand 3)
- STS (steroid sulfatase)
- TCF4 (transcription factor 4)
- ZMIZ1 (zinc finger MIZ-type containing 1)
- CD300A (CD300a molecule)
- CNTN5 (contactin 5)
- EGLN3 (egl-9 family hypoxia inducible factor 3)
- SPTSSA (serine palmitoyltransferase small subunit A)
- MELK (maternal embryonic leucine zipper kinase)
- DHX15 (DEAH-box helicase 15)
- ARRDC4 (arrestin domain containing 4)
- ZNF160 (zinc finger protein 160)
- CHMP2B (charged multivesicular body protein 2B)
- KIAA1328 (KIAA1328)
- CD83 (CD83 molecule)

Gene set: Corneal dystrophy
